# late endosome to lysosome transport via multivesicular body sorting pathway (GO:0061764)

Organism: Homo sapiens
Source: miEAA, GO Annotations indirect mature

microRNAs (73):
hsa-miR-7111-3p, hsa-miR-424-5p, hsa-miR-5699-5p, hsa-miR-6077, hsa-miR-3167, hsa-miR-125b-5p, hsa-miR-6876-5p, hsa-miR-6824-5p, hsa-miR-6733-3p, hsa-miR-4278, hsa-miR-32-5p, hsa-miR-4519, hsa-miR-2278, hsa-miR-3681-3p, hsa-miR-92a-3p, hsa-miR-5681a, hsa-miR-3189-5p, hsa-miR-876-5p, hsa-miR-6789-5p, hsa-miR-324-3p, hsa-miR-155-5p, hsa-miR-5094, hsa-miR-6838-5p, hsa-miR-532-3p, hsa-miR-92b-3p,
hsa-miR-8065, hsa-miR-548m, hsa-miR-367-3p, hsa-miR-15a-5p, hsa-miR-1224-3p, hsa-miR-4714-3p, hsa-miR-32-3p, hsa-miR-615-3p, hsa-miR-19b-3p, hsa-miR-19a-3p, hsa-miR-4668-3p, hsa-miR-128-3p, hsa-miR-4476, hsa-miR-7-5p, hsa-miR-195-5p, hsa-miR-766-5p, hsa-miR-6509-3p, hsa-miR-935, hsa-miR-5186, hsa-miR-497-5p, hsa-miR-363-3p, hsa-miR-107, hsa-miR-2909, hsa-miR-1260a, hsa-miR-665,
hsa-miR-526b-5p, hsa-miR-4775, hsa-miR-4758-3p, hsa-miR-6881-3p, hsa-miR-488-3p, hsa-miR-6730-5p, hsa-miR-6780a-3p, hsa-miR-1260b, hsa-miR-15b-5p, hsa-miR-181a-2-3p, hsa-miR-6783-5p, hsa-miR-4310, hsa-miR-216a-3p, hsa-miR-7157-5p, hsa-miR-455-3p, hsa-miR-1290, hsa-miR-103a-3p, hsa-miR-16-5p, hsa-miR-124-3p, hsa-miR-25-3p, hsa-miR-877-3p, hsa-miR-6499-3p, hsa-miR-4768-3p
